SRP-dependent cotranslational protein targeting to membrane
Candida tropicalis MYA-3404, Gene Ontology annotations

The targeting of proteins to a membrane that occurs during translation and is dependent upon two key components, the signal-recognition particle (SRP) and the SRP receptor. SRP is a cytosolic particle that transiently binds to the endoplasmic reticulum (ER) signal sequence in a nascent protein, to the large ribosomal unit, and to the SRP receptor in the ER membrane.

Identifier: GO:0006614
Synonyms: SRP-dependent cotranslational membrane targeting; SRP-dependent cotranslational protein-membrane targeting
Parent terms: is a cotranslational protein targeting to membrane; is a protein targeting to ER
Child terms with annotated genes: SRP-dependent cotranslational protein targeting to membrane, translocation (1); SRP-dependent cotranslational protein targeting to membrane, signal sequence recognition (1)
Aspect: biological process
Evidence codes: IEA electronic annotation

Genes annotated directly: acts upstream of or within, IEA (7):
- SEC65 (RNA-binding signal recognition particle subunit)
- CTRG_00310 (RNA-binding signal recognition particle subunit)
- SRP101 (Signal recognition particle receptor subunit alpha)
- CTRG_02800 (signal recognition particle subunit)
- CTRG_04600 (signal recognition particle subunit)
- SRP54 (RNA-binding signal recognition particle subunit)
- CTRG_05632 (signal recognition particle subunit)

Further genes annotated to more specific terms (1):
- KAR2 (Hsp70 family ATPase)
